GO term: protein arginylation
Species: Homo sapiens
Database: Gene Ontology annotations
Description: The conjugation of arginine to the N-terminal aspartate or glutamate of a protein; required for the degradation of the protein via the ubiquitin pathway.
Identifier: GO:0016598
Synonyms: protein amino acid arginylation
Parent terms: is a protein modification process; part of ubiquitin-dependent protein catabolic process
Aspect: biological process
Evidence codes: ISS sequence or structural similarity; NAS non-traceable author statement

Genes annotated directly (2):
- ATE1 (arginyltransferase 1): involved in, NAS PMID:9858543
- LIAT1 (ligand of ATE1): involved in, ISS
